DISEASES Curated Gene-Disease Association Evidence Scores
Organism: Homo sapiens
Source: Harmonizome
disease gene evidence scores by manual literature curation

COL2A1 (spondyloepiphyseal dysplasia congenita; OMIM mapping confirmed by DO. [SN]. (Human Disease Ontology, DOID_14789))
ELN (aortic valve disease; Updating out dated UMLS CUI. (Human Disease Ontology, DOID_62))
CDAN1, HBB, KLF1, LPIN2, SEC23B (congenital dyserythropoietic anemia; A congenital hemolytic anemia characterized by ineffective erythropoiesis, and resulting from a decrease in the number of red blood cells (RBCs) in the body and a less than normal quantity of hemoglobin in the blood. (Human Disease Ontology, DOID_1338))
ALAS2, HFE (x-linked sideroblastic anemia; OMIM mapping confirmed by DO. [LS]. (Human Disease Ontology, DOID_0060063))
G6PD (glucosephosphate dehydrogenase deficiency; A carbohydrate metabolic disorder that is characterised by abnormally low levels of glucose-6-phosphate dehydrogenase (abbreviated G6PD or G6PDH). (Human Disease Ontology, DOID_2862))
RB1 (retinal cell cancer; A malignant neoplasm that derives_from the retina. (Human Disease Ontology, DOID_771))
KRT14, KRT5, PLEC (epidermolysis bullosa simplex)
ELN (heart valve disease; A heart disease involving one or more of the four valves of the heart (the aortic and mitral valves on the left and the pulmonary and tricuspid valves on the right). (Human Disease Ontology, DOID_4079))
SERPINA1 (plasma protein metabolism disease; An inherited metabolic disorder that involves plasma protein metabolism malfunction. (Human Disease Ontology, DOID_2345))
SLC2A10 (arterial tortuosity syndrome; A connective tissue disease that is characterized by elongation and generalized tortuosity of the major arteries including the aorta. (Human Disease Ontology, DOID_0050645))
CTNNB1 (skin benign neoplasm)
F5 (factor v deficiency; OMIM mapping confirmed by DO. [SN]. (Human Disease Ontology, DOID_2216))
GATM (agat deficiency; An amino acid metabolic disorder that has_material_basis_in a mutation in the GATM gene resulting in deficiency of arginine:glycine amidinotransferase which then limits creatine synthesis. (Human Disease Ontology, DOID_0050712))
AIP, GNAS, PDE11A, PDE8B, PRKACA, PRKAR1A (adrenal gland disease; An endocrine system disease that is located_in the adrenal gland. (Human Disease Ontology, DOID_9553))
ELP1, NGF, SCN9A (hereditary sensory neuropathy)
CASP10, CASP8, FAS, FASLG, KRAS, NRAS (hypersensitivity reaction type iv disease)
CYBA, CYBB, NCF1, NCF1C, NCF2, NCF4 (phagocyte bactericidal dysfunction; A primary immunodeficiency disease where phagocytes have a diminished ability to fight bacterial infection. (Human Disease Ontology, DOID_3262))
ITPKC (lymph node disease)
AR (male reproductive system disease; A reproductive system disease that affects male reproductive organs. (Human Disease Ontology, DOID_48))
COL2A1 (spondyloepimetaphyseal dysplasia, strudwick type; A spondyloepimetaphyseal dysplasia that has_material_basis_in mutations in the COL2A1 gene which results_in short stature and multiple skeletal abnormalities (lordosis, scoliosis, flattened vertebrae, pectus carinatum, coxa vara, clubfoot, and abnormal epiphyses or metaphyses). (Human Disease Ontology, DOID_0080028))
PROC (protein c deficiency)
CTNNB1 (integumentary system benign neoplasm; An organ system benign neoplasm located_in the integumentary system organs. (Human Disease Ontology, DOID_0060121))
BMPR2 (congestive heart failure; A heart disease that is characterized by any structural or functional cardiac disorder that impairs the ability of the heart to fill with or pump a sufficient amount of blood throughout the body. (Human Disease Ontology, DOID_6000))
EGR2, GJB1, MPZ, PMP22, PRX (charcot-marie-tooth disease type 3; OMIM mapping confirmed by DO. [SN]. (Human Disease Ontology, DOID_0050540))
VHL (cell type benign neoplasm; A benign neoplasm that is classified by the type of cell or tissue from which it is derived. (Human Disease Ontology, DOID_0060084))
ATP1A2, CACNA1A, PRRT2, SCN1A (migraine with aura; A migraine characterized by migraine headache which is preceded or accompanied by a transient focal neurological phenomenon. (Human Disease Ontology, DOID_10024))
HAL (histidine metabolism disease; An amino acid metabolic disorder that involves deficiency in histidine. (Human Disease Ontology, DOID_9265))
FGA, FGB, FGG (congenital afibrinogenemia; OMIM mapping confirmed by DO. [SN]. (Human Disease Ontology, DOID_2236))
ACAT1 (beta-ketothiolase deficiency; OMIM mapping confirmed by DO. [SN]. (Human Disease Ontology, DOID_14723))
ADA (adenosine deaminase deficiency; A severe combined immunodeficiency that is caused by a defective enzyme, adenosine deaminase (ADA), necessary for the breakdown of purines. Lack of ADA causes accumulation of dATP. (Human Disease Ontology, DOID_5810))
